PMC8650163-Table 2.xlsx-PN Vs NN down-Unnamed 6
Homo sapiens, Enrichr library Rummagene signatures

Study: PMC8650163
Set type: gene sets mined from supplementary tables of open-access papers
Resource: https://rummagene.com/

Labelled down (22):
- ACSBG1 (acyl-CoA synthetase bubblegum family member 1)
- ALOX15B (arachidonate 15-lipoxygenase type B)
- COL1A1 (collagen type I alpha 1 chain)
- ELN (elastin)
- ELOVL3 (ELOVL fatty acid elongase 3)
- ESR1 (estrogen receptor 1)
- FAR2 (fatty acyl-CoA reductase 2)
- GAL (galanin and GMAP prepropeptide)
- HSD3B1 (hydroxy-delta-5-steroid dehydrogenase, 3 beta- and steroid delta-isomerase 1)
- HSD3B2 (hydroxy-delta-5-steroid dehydrogenase, 3 beta- and steroid delta-isomerase 2)
- KRT79 (keratin 79)
- NANOS1 (nanos C2HC-type zinc finger 1)
- OGN (osteoglycin)
- PM20D1 (peptidase M20 domain containing 1)
- SCGB2A1 (secretoglobin family 2A member 1)
- SCGB2A2 (secretoglobin family 2A member 2)
- SERTM1 (serine rich and transmembrane domain containing 1)
- SOAT1 (sterol O-acyltransferase 1)
- TF (transferrin)
- THRSP (thyroid hormone responsive)
- TLCD4 (TLC domain containing 4)
- YWHAE (tyrosine 3-monooxygenase/tryptophan 5-monooxygenase activation protein epsilon)
